structural constituent of tooth enamel
Bos taurus, Gene Ontology annotations

The action of a molecule that contributes to the structural integrity of tooth enamel.

Identifier: GO:0030345
Parent terms: is a extracellular matrix structural constituent conferring compression resistance
Aspect: molecular function
Evidence codes: IBA biological aspect of ancestor; IEA electronic annotation

Genes annotated directly (4):
- AMELX (amelogenin, X-linked): enables, IBA
- AMBN (ameloblastin): enables, IEA
- ENAM (enamelin): enables, IBA
- AMELY (amelogenin, Y-linked): enables, IBA
